Organism: Homo sapiens
Source: DrugCentral

Targets (105):
- AAK1 (AP2 associated kinase 1): pKd 5.54; kinase
- ABL1 (ABL proto-oncogene 1, non-receptor tyrosine kinase): pKd 6.42; kinase
- ABL2 (ABL proto-oncogene 2, non-receptor tyrosine kinase): pKd 5.52; kinase
- ACHE (acetylcholinesterase (Yt blood group)): pIC50 6.03; enzyme
- ACVR2B (activin A receptor type 2B): pKd 5.62; kinase
- ALK (ALK receptor tyrosine kinase): pKd 5.66; kinase
- AURKA (aurora kinase A): pKd 5.15; kinase
- AURKC (aurora kinase C): pKd 6.12; kinase
- BLK (BLK proto-oncogene, Src family tyrosine kinase): pKd 5.59; kinase
- BMP2K (BMP2 inducible kinase): pKd 5.06; kinase
- BMPR1B (bone morphogenetic protein receptor type 1B): pKd 6; kinase
- BRAF (B-Raf proto-oncogene, serine/threonine kinase): pKd 6.37; kinase
- CAMK1 (calcium/calmodulin dependent protein kinase I): pKd 5.68; kinase
- CAMK1G (calcium/calmodulin dependent protein kinase IG): pKd 5.43; kinase
- CDK11A (cyclin dependent kinase 11A): pKd 5.89; kinase
- CDK11B (cyclin dependent kinase 11B): pKd 5.68; kinase
- CDK16 (cyclin dependent kinase 16): pKd 5.92; kinase
- CSF1R (colony stimulating factor 1 receptor): inhibitor; mechanism of action; pKd 8.1; kinase
- DDR1 (discoidin domain receptor tyrosine kinase 1): pKd 7.24; kinase
- DDR2 (discoidin domain receptor tyrosine kinase 2): pKd 7.01; kinase
- EIF2AK2 (eukaryotic translation initiation factor 2 alpha kinase 2): pKd 5.72; kinase
- EPHB6 (EPH receptor B6): pKd 7.09; kinase
- FER (FER tyrosine kinase): pKd 5.57; kinase
- FES (FES proto-oncogene, tyrosine kinase): pKd 5.85; kinase
- FGFR1 (fibroblast growth factor receptor 1): inhibitor; mechanism of action; pKd 6; kinase
- FGFR2 (fibroblast growth factor receptor 2): pKd 6.68; kinase
- FGFR3 (fibroblast growth factor receptor 3): inhibitor; mechanism of action; pKd 6.21; kinase
- FGFR4 (fibroblast growth factor receptor 4): pKd 5.55; kinase
- FGR (FGR proto-oncogene, Src family tyrosine kinase): pKd 5.8; kinase
- FLT1 (fms related receptor tyrosine kinase 1): inhibitor; mechanism of action; pKd 7.85; kinase
- FLT3 (fms related receptor tyrosine kinase 3): pKd 6.13; kinase
- FLT4 (fms related receptor tyrosine kinase 4): inhibitor; mechanism of action; pKd 7.57; kinase
- FRK (fyn related Src family tyrosine kinase): pKd 6.12; kinase
- FYN (FYN proto-oncogene, Src family tyrosine kinase): pKd 5.57; kinase
- GAK (cyclin G associated kinase): pKd 6.7; kinase
- HCK (HCK proto-oncogene, Src family tyrosine kinase): pKd 5.24; kinase
- IRAK1 (interleukin 1 receptor associated kinase 1): pKd 5.23; kinase
- IRAK3 (interleukin 1 receptor associated kinase 3): pKd 6.1; kinase
- ITK (IL2 inducible T cell kinase): inhibitor; mechanism of action; kinase
- JAK2 (Janus kinase 2): pKd 5.77; kinase
- JAK3 (Janus kinase 3): pKd 5.16; kinase
- KDR (kinase insert domain receptor): inhibitor; mechanism of action; pKd 7.85; kinase
- KIT (KIT proto-oncogene, receptor tyrosine kinase): inhibitor; mechanism of action; pKd 8.74; kinase
- LCK (LCK proto-oncogene, Src family tyrosine kinase): inhibitor; mechanism of action; pKd 5.92; kinase
- LIMK1 (LIM domain kinase 1): pKd 6.14; kinase
- LIMK2 (LIM domain kinase 2): pKd 6.41; kinase
- LTK (leukocyte receptor tyrosine kinase): pKd 5.17; kinase
- LYN (LYN proto-oncogene, Src family tyrosine kinase): pKd 6.05; kinase
- MAP2K4 (mitogen-activated protein kinase kinase 4): pKd 6.23; kinase
- MAP2K5 (mitogen-activated protein kinase kinase 5): pKd 6.32; kinase
- MAP2K6 (mitogen-activated protein kinase kinase 6): pKd 5.39; kinase
- MAP3K1 (mitogen-activated protein kinase kinase kinase 1): pKd 5.54; kinase
- MAP3K10 (mitogen-activated protein kinase kinase kinase 10): pKd 5.68; kinase
- MAP3K11 (mitogen-activated protein kinase kinase kinase 11): pKd 6.13; kinase
- MAP3K19 (mitogen-activated protein kinase kinase kinase 19): pKd 6.03; kinase
- MAP3K2 (mitogen-activated protein kinase kinase kinase 2): pKd 6.54; kinase
- MAP3K9 (mitogen-activated protein kinase kinase kinase 9): pKd 6.54; kinase
- MAP4K1 (mitogen-activated protein kinase kinase kinase kinase 1): pKd 6.12; kinase
- MAP4K2 (mitogen-activated protein kinase kinase kinase kinase 2): pKd 5.57; kinase
- MAP4K3 (mitogen-activated protein kinase kinase kinase kinase 3): pKd 5.8; kinase
- MAP4K4 (mitogen-activated protein kinase kinase kinase kinase 4): pKd 5.66; kinase
- MAP4K5 (mitogen-activated protein kinase kinase kinase kinase 5): pKd 5.52; kinase
- MAPK10 (mitogen-activated protein kinase 10): pKd 5.72; kinase
- MAPK8 (mitogen-activated protein kinase 8): pKd 5.7; kinase
- MARK3 (microtubule affinity regulating kinase 3): pKd 5.4; kinase
- MERTK (MER proto-oncogene, tyrosine kinase): pKd 5.48; kinase
- MET (MET proto-oncogene, receptor tyrosine kinase): pKd 5.7; kinase
- MYLK2 (myosin light chain kinase 2): pKd 5.7; kinase
- NEK2 (NIMA related kinase 2): pKd 6.01; kinase
- NEK5 (NIMA related kinase 5): pKd 5.14; kinase
- NLK (nemo like kinase): pKd 5.36; kinase
- PDGFRA (platelet derived growth factor receptor alpha): inhibitor; mechanism of action; pKd 8.31; kinase
- PDGFRB (platelet derived growth factor receptor beta): inhibitor; mechanism of action; pKd 8.7; kinase
- PI4KB (phosphatidylinositol 4-kinase beta): pKd 6.02; kinase
- PIP4K2C (phosphatidylinositol-5-phosphate 4-kinase type 2 gamma): pKd 6.55; kinase
- PIP5K1C (phosphatidylinositol-4-phosphate 5-kinase type 1 gamma): pKd 5.72; kinase
- PLK4 (polo like kinase 4): pKd 6.54; kinase
- PTK6 (protein tyrosine kinase 6): pKd 5.64; kinase
- RAF1 (Raf-1 proto-oncogene, serine/threonine kinase): pKd 6.05; kinase
- RET (ret proto-oncogene): pKd 6.57; kinase
- RIOK2 (RIO kinase 2): pKd 6.21; kinase
- RIPK1 (receptor interacting serine/threonine kinase 1): pKd 6.59; kinase
- RIPK2 (receptor interacting serine/threonine kinase 2): pKd 6.24; kinase
- ROS1 (ROS proto-oncogene 1, receptor tyrosine kinase): pKd 6.04; kinase
- SIK1 (salt inducible kinase 1): pKd 5.66; kinase
- SIK2 (salt inducible kinase 2): pKd 5.14; kinase
- SLK (STE20 like kinase): pKd 6.62; kinase
- SRC (SRC proto-oncogene, non-receptor tyrosine kinase): pKd 5.55; kinase
- SRMS (src-related kinase lacking C-terminal regulatory tyrosine and N-terminal myristylation sites): pKd 5.6; kinase
- STK10 (serine/threonine kinase 10): pKd 7.08; kinase
- STK16 (serine/threonine kinase 16): pKd 6.44; kinase
- STK36 (serine/threonine kinase 36): pKd 6.33; kinase
- SYK (spleen associated tyrosine kinase): pKd 5.33; kinase
- TAOK1 (TAO kinase 1): pKd 6.62; kinase
- TAOK2 (TAO kinase 2): pKd 5.74; kinase
- TAOK3 (TAO kinase 3): pKd 7.35; kinase
- TEK (TEK receptor tyrosine kinase): pKd 5.48; kinase
- TGFBR2 (transforming growth factor beta receptor 2): pKd 5.52; kinase
- TIE1 (tyrosine kinase with immunoglobulin like and EGF like domains 1): pKd 6.15; kinase
- TNIK (TRAF2 and NCK interacting kinase): pKd 6.51; kinase
- TNK1 (tyrosine kinase non receptor 1): pKd 6.01; kinase
- TTK (TTK protein kinase): pKd 6.82; kinase
- TXK (TXK tyrosine kinase): pKd 5.59; kinase
- TYK2 (tyrosine kinase 2): pKd 5.47; kinase
- YES1 (YES proto-oncogene 1, Src family tyrosine kinase): pKd 5.3; kinase

Compound: pazopanib
